# KIF1BP

Organism: Homo sapiens
Source: miEAA, miRTarBase mature

microRNAs (6):
- hsa-miR-23b-3p
- hsa-miR-92b-3p
- hsa-miR-32-5p
- hsa-miR-93-5p
- hsa-miR-92a-3p
- hsa-miR-301a-3p
